Gene list: RAD52
Organism: Saccharomyces cerevisiae
Source: YeastEnrichr library PPI Hubs BioGRID 2018
Set type: interaction partners of the named gene

Genes (52):
- SLX8 (SUMO-targeted ubiquitin ligase complex subunit SLX8)
- RFA2 (Rfa2p)
- AURKB
- HMT1 (protein-arginine omega-N methyltransferase HMT1)
- BUR2 (Bur2p)
- SSB2 (Hsp70 family ATPase SSB2)
- MPH1 (3'-5' DNA helicase)
- LGE1 (Lge1p)
- ALD5 (aldehyde dehydrogenase (NAD(P)(+)) ALD5)
- ISW1 (chromatin-remodeling ATPase ISW1)
- RIM1 (Rim1p)
- CDC48 (AAA family ATPase CDC48)
- WHI3 (mRNA-binding protein WHI3)
- CCR4 (CCR4-NOT core exoribonuclease subunit CCR4)
- SRS2 (DNA helicase SRS2)
- UFD1 (polyubiquitin-binding protein UFD1)
- SLX5 (SUMO-targeted ubiquitin ligase complex subunit SLX5)
- PSY3 (Psy3p)
- NAB2 (mRNA-binding protein NAB2)
- SMT3 (SUMO family protein SMT3)
- RFA1 (replication factor A subunit protein RFA1)
- DDC1 (Ddc1p)
- RAD9 (chromatin-binding protein RAD9)
- DHH1 (DExD/H-box ATP-dependent RNA helicase DHH1)
- DSN1 (MIND complex subunit DSN1)
- SAW1 (DNA-binding protein SAW1)
- RAD55 (putative DNA-dependent ATPase RAD55)
- PUF2 (Puf2p)
- MMM1 (ERMES complex subunit MMM1)
- HHF1 (histone H4)
- HHT2 (histone H3)
- CSM2 (Csm2p)
- RAD51 (recombinase RAD51)
- TTK
- RAD52 (recombinase RAD52)
- RDH54 (DNA-dependent ATPase RDH54)
- HSP82 (Hsp90 family chaperone HSP82)
- UBC9 (E2 SUMO-conjugating protein UBC9)
- RFA3 (Rfa3p)
- RAD57 (putative DNA-dependent ATPase RAD57)
- IPL1 (aurora kinase)
- RAD59 (Rad59p)
- SIZ1 (SUMO ligase SIZ1)
- MTW1 (MIND complex subunit MTW1)
- MPS1 (serine/threonine/tyrosine protein kinase MPS1)
- LSM12 (Lsm12p)
- SGV1 (cyclin-dependent serine/threonine protein kinase SGV1)
- MSH6 (mismatch repair ATPase MSH6)
- RTC1 (Rtc1p)
- CMR1 (Cmr1p)
- MPT5 (Mpt5p)
- HHF2 (histone H4)
